Vascular smooth muscle cell(VSMC), Renal glomerulus
Mus musculus, CellMarker 2.0

Cell Ontology: CL:0000359
Papers: Mapping the human kidney using single-cell genomics. Nature reviews. Nephrology 2022 (PMID 35301441)
Tissue: Renal glomerulus
Condition: normal

Marker genes (3):
- Cnn1 (calponin 1): review (PMID 35301441)
- Gata3 (GATA binding protein 3): review (PMID 35301441)
- Acta2 (actin alpha 2, smooth muscle, aorta): review (PMID 35301441)
